Gene list: PANK3 IDG kinase ARCHS4 coexpression
Species: Homo sapiens
Database: Enrichr library ARCHS4 IDG Coexp
Set type: genes whose expression correlates most with the named gene across public RNA-seq samples
Resource: http://amp.pharm.mssm.edu/archs4

Genes (299):
GSK3B, TMED5, AFF4, GAPDHP28, LZTS1, GAPDHP71, UBP1, HEATR1, C8orf76, RAB7A, HADHA, GAPDHP44, ATP1A1, SLC38A1, SPTBN1, TRRAP, ZFP91, MED13, GCN1, HTT, ARPP19, KCNJ14, NEO1, ATRN, GAPDHP40,
ELAVL1, ZNF121, RP11-293I14.2, TNKS2, SUV39H1, S100A6, SLC35E4, SFPQ, ACOX1, ICE1, KPNB1, ACLY, VMP1, LPGAT1, BLTP1, CNOT1, GRPEL2, PIP5K1A, TM9SF3, AP2B1, PEX12, DGKG, ACTMAP, GAPDHP67, ZNF491,
NCKAP1, GAPDHP65, GAPDHP41, ZNF346, ARHGAP5, SACS, TMED10P2, GTF3C1, GAPDHP45, ETV4, RP11-616K22.1, MED13L, GALNT1, MTOR, RLIM, DMXL1, NOP9, ECPAS, SRFBP1, EEIG2, TOP2B, ENTPD7, VTI1A, SPTAN1, PIH1D1,
NSD2, NR2C2, ARHGEF12, GRPEL2P2, ATP11B, LGALS3, NRAS, VPS13A, ACACA, GAPDHP46, UHMK1, MIB1, SENP3, PPEF2, TRIO, PRR14L, RBM12, PRKDC, METTL8, EIF2S2, CHML, GORASP1, ANAPC1, ARFGEF1, TMEM161BP1,
CHD8, UBFD1, PNO1, NUP58, FEM1B, GAPDHP52, GAPDHP39, HNRNPU, RANBP2, ELF1, TRIM39, STN1, XPOT, HNRNPL, RALGAPB, ATG2B, PLCG2, DYNC1H1, MLEC, GAPDHP36, DUTP7, ARL5A, SLC67A2, PHF3, FAM199X,
GSR, CMTM4, FBXW2, EIF4B, GAPDHP33, CAND1, GAPDHP75, PANX1, MACF1, LRBA, PTAR1, BPNT2, YBX1, CAMSAP2, GAPDHP69, YARS2, GAPDHP42, USP24, RNF26, MRPL19, SMG1, STX17, TCF20, AGFG1, CAPRIN1,
COQ10BP2, PDS5A, CLYBL, TOMM20, SLC38A2, SRSF1, DYRK1A, CSDE1, ZHX1-C8orf76, TMPO, KICS2, ZNF71, GLUD1, NSMCE2, ZNF24, SERBP1, PPCDC, DDX17, UBE2K, NUP205, RNF169, ATP13A3, TASOR2, HDLBP, STT3B,
SELENOI, CTNNB1, NRSN1, WAPL, KPTN, GPN2, ZMYM4, KDM5C, TMED10, POLR2C, IPO7, UBR5, CTD-2046J7.1, ARHGAP35, SLC4A7, ARFGEF2, ADAT2, GTF2I, CKAP5, MAN2A1, ITGAV, ADGRL2, IREB2, STRN, TBC1D20,
ALKBH1, RYK, POFUT3, FAM168B, CANX, GAPDHP27, UBR4, GAPDHP24, OPA1, PURB, PTPRS, TMED10P1, NUP153, YES1, PPP4R2, UBA2, KDM3B, ARL5B, ZIK1, TAS2R19, STX6, PIK3C2A, DNAJC13, PLEKHA8, CHD4,
RAD23B, ACTR1B, MAPK6, ROCK2, XPO1, UGGT1, PSME4, FUBP3, KCTD3, DESI2, DDX3X, NSD1, GAPDHP61, UBE3C, BLTP2, PLLP, MRM1, CD2AP, AC007016.3, ZNF664, LMAN1, TRIP12, ZDHHC20, TOMM70, ETF1,
AFDN, HECTD1, HUWE1, UBQLN1, GAPDHP15, PTPN11, GPKOW, PROS1, AHCTF1, GAPDHP2, FAT1, NUCKS1, GAPDHP1, GAPDHP63, RP11-44N17.1, SLK, ZC3H11A, DHX9, OTUD6B, ERBIN, TAOK1, KIF5B, LRPPRC, DDB1, CTNND1,
RBM27, LGR4, LMNB1, DOCK1, NUFIP2, BIRC6, SP3, NUDT13, WDFY3, GAPDHP73, EEF2, DICER1, EIF4G2, SPRY2, KDM1A, TAS2R63P, CLTC, PTPRK, PROS2P, GAPDHP62, FAABTP, TNPO1, DIP2B, IPO5
